Organism: Candida parapsilosis CDC317
Source: Gene Ontology annotations
Aspect: biological process
Evidence codes: IEA electronic annotation

Genes annotated directly (1):
- BCY1 (cAMP-dependent protein kinase regulatory subunit): acts upstream of or within, IEA

Further genes annotated to more specific terms (10):
- CCN1 (Ccn1p)
- CLG1 (Clg1p)
- CPAR2_102210 (uncharacterized protein)
- CPAR2_400250 (uncharacterized protein)
- CPAR2_600740 (uncharacterized protein)
- PCL1 (Pcl1p)
- PCL2 (cyclin)
- PCL5 (Pcl5p)
- PCL7 (Pcl7p)
- TFB3 (TFIIH/NER complex subunit)

GO term: regulation of protein phosphorylation
Any process that modulates the frequency, rate or extent of addition of phosphate groups into an amino acid in a protein.
Identifier: GO:0001932
Synonyms: regulation of protein amino acid phosphorylation
Parent terms: is a regulation of protein modification process; is a regulation of phosphorylation
Regulates: regulates protein phosphorylation
Child terms with annotated genes: positive regulation of protein phosphorylation (1); regulation of protein kinase activity (10)
